# HECTD1

Organism: Homo sapiens
Source: miEAA, NPInter precursor

microRNAs (3):
- hsa-mir-6838
- hsa-mir-6807
- hsa-mir-30c-1
